Organism: Caenorhabditis elegans
Source: Gene Ontology annotations
Aspect: biological process
Evidence codes: IBA biological aspect of ancestor

Genes annotated directly (1):
- K09E4.4 (Alpha-N-acetylglucosaminidase): involved in, IBA

Further genes annotated to more specific terms (3):
- hse-5 (D-glucuronyl C5-epimerase)
- hst-1 (Heparan sulfate N-sulfotransferase 1)
- sqv-6 (Xylosyltransferase sqv-6;protein xylosyltransferase)

GO term: heparin proteoglycan metabolic process
The chemical reactions and pathways involving heparin proteoglycans, which consist of a core protein linked to a heparin glycosaminoglycan. The heparin chain is composed of the repeating disaccharide unit beta-(1,4)-N-acetyl-D-glucosamine-alpha-(1,4)-hexuronic acid, the former being either sulfated or deacetylated on its amino group as well as sulfated on one of its hydroxyl groups, and the latter being e a mixture of sulfated and nonsulfated D-glucuronic and L-iduronic acids. Heparin is similar to heparan sulfate but it contains more N-sulfate and O-sulfate groups. Heparin proteoglycans are stored selectively in the secretory granules of mammalian mast cells.
Identifier: GO:0030202
Synonyms: heparin metabolism
Parent terms: is a proteoglycan metabolic process
Child terms with annotated genes: heparin proteoglycan biosynthetic process (3)
